Staphylococcus D-amino acid aminotransferase (Stap-coc dat)
Therapeutic Target Database, literature-reported target

Gene: Stap-coc dat
Synonyms: Stap-coc dat; DAAT; D-aspartate aminotransferase; D-amino acid transaminase; D-alanine aminotransferase
Class: Transaminase
EC number: EC 2.6.1.21
Function: Acts on the D-isomers of alanine, leucine, aspartate, glutamate, aminobutyrate, norvaline and asparagine. The enzyme transfers an amino group from a substrate D-amino acid to the pyridoxal phosphate cofactor to form pyridoxamine andan alpha- keto acid in the first half-reaction. The second half-reaction is the reverse of the first, transferring the amino group from the pyridoxamine to a second alpha-keto acid to form the product D- amino acid via a ping-pong mechanism. This is an important process in the formation of D-alanine and D-glutamate, which are essential bacterial cell wall components.

Drugs by highest clinical status
Investigative: Pyridoxamine-5'-Phosphate (inhibitor); Acetate Ion (inhibitor)
